# PD232134

Organism: Homo sapiens
Source: Probes & Drugs

Targets (4):
- PHKA2 (phosphorylase kinase regulatory subunit alpha 2): biochemical pActivity 4.85
- RAB9A (RAB9A, member RAS oncogene family): biochemical pActivity 5.4
- RORC (RAR related orphan receptor C): biochemical pActivity 5.68
- NPC1 (NPC intracellular cholesterol transporter 1): biochemical pActivity 5.5
